Organism: Homo sapiens
Source: Enrichr library Orphanet Augmented 2021
Set type: genes associated with a disease
Resource: http://www.orphadata.org/

Genes (101):
SCARA3, TENM3, LAMB1, PDZRN3, BOC, PARD3B, FAT4, PXDN, ZNF462, CCN2, DENND2B, PCDH7, GPX8, FKBP10, COL5A1, FIGN, RND3, PRKD1, PCDH18, NAV2, APBB2, TMEM47, PARVA, MMP16, COL4A5,
TUSC3, COL5A2, MID1, DPYSL3, DLG5, GNG12, GPR161, COL4A1, PTPN21, RBFOX2, MAP1B, EFNB3, WWTR1, AMOTL2, PCDHGC3, CACHD1, LAMB2, HTRA1, HMCN1, TNC, NUAK1, CHST3, ADGRL2, TJP1, DAB2IP,
EDNRA, SYDE1, COL12A1, AMOTL1, SERTAD4, WNT5A, MARK1, SLIT2, EFEMP1, PRICKLE2, SH3BP4, NCKAP1, EPB41L1, FRMD6, NOTCH3, GPR176, GPC1, MPDZ, PALLD, GJA1, LRP4, YAP1, IGFBP5, PCDHB10, CAP2,
ANTXR1, TANC1, MAGI1, RAI14, GLI2, EDIL3, DOCK1, GAS1, CACNA2D1, LRIG3, SNAI2, COL4A2, LIFR, TEAD1, SLC16A2, CCN1, GLI3, FSTL1, KIRREL1, FBXL7, SH3PXD2B, FERMT2, ENAH, PTPRG, RASSF8,
ROBO1

Set: Greig cephalopolysyndactyly syndrome ORPHA:380
